# hsa-miR-3653

Organism: Homo sapiens
Source: Harmonizome dataset TargetScan Predicted Nonconserved microRNA Targets
Set type: microRNA
Association: target gene-microRNA associations predicted using nonconserved miRNA seed sequences
Measurement: association by computational motif search

Genes (705):
ZNF280D, SLC9A2, DNAJC15, GUCY1A1, SLC11A2, SSR3, CDH10, AKNAD1, GSR, POLA1, AMIGO2, ATXN1, RPL9, PAX4, WDSUB1, SSBP3, SGPL1, PEX2, RAB11FIP2, CLIP4, PEX1, ACOT1, IL36B, E2F5, PIP,
DNAJC3, SRSF7, HS6ST1, LYRM1, CCDC117, FAM171A1, KRTAP3-1, ZNF711, LIG4, SGCB, INTS6, PLEKHA8, TSPAN2, JCHAIN, LSM3, CEP170, UBIAD1, TCP11, CLDN12, ELMOD2, CHST4, SLC9C2, MICU2, KRTAP2-1, ENTREP1,
MS4A12, TWF1, DUT, TIMM10B, OXNAD1, VCPKMT, IRGQ, GALNT4, TOPORS, LAMP2, TMTC4, RNF2, SNRNP27, B2M, PHLDA1, DCUN1D1, NDC1, NCBP1, POC1B-GALNT4, NPAT, RREB1, IGF2BP3, VEPH1, LIMA1, RFX3,
NKTR, ABCA12, NIPAL1, KCNE1, ELAPOR1, TSG101, LPP, DCLK1, CDC42, PNPLA8, TMEM200A, LAMA5, TPP2, CCP110, ZNF609, CLDN23, ZNF680, PABIR3, IFNA21, SRP9, CAMLG, HPS3, CNIH4, NOL8, FBXO30,
RPA2, CAVIN2, MMAA, SLC16A1, ARL14EPL, UBE3A, KLHL9, AOPEP, C2orf15, BRD3, CCL3, SOWAHD, CD24, ZNF684, ZHX1, ZP4, FKBP14, CFHR1, ABCA5, GABARAP, MCMBP, TMEM156, CCL3L1, CDKAL1, TAF5L,
CFH, PPP1R21, LTAP1, TSEN15, CCL3L3, FBXO4, ZNF677, SLC2A12, TBC1D23, BMP2K, DUSP4, SCPEP1, PDS5B, NEUROD1, C4orf46, GCLM, CNTLN, DEFB103B, SI, STXBP6, MICAL3, MRI1, CHORDC1, SIX6, CEP135,
GZMA, EXOC3-AS1, TMEM144, YWHAQ, C2CD5, OVOL2, IL13RA1, DRC3, SYTL5, PATE4, INSC, TNFRSF21, GABRA4, PLEKHG1, PHYHIPL, VWA2, FAM76B, ITGA1, XPNPEP1, RHD, BHMT2, TRPC5OS, PCSK2, LY75, RBM3,
SYTL2, PPM1E, ISG20L2, HAT1, RIOK2, FAM24B, BLOC1S6, GTF2H5, TMEM215, DDO, CNTNAP3B, ERAP1, RAB3GAP2, PCDHB16, NELL1, CH25H, NAMPT, SRRM1, POT1, ZNF761, AKIRIN1, GPC5, FAM114A1, AHCYL1, CD109,
WDR33, KIF15, SORT1, FGA, TPK1, STX2, COPB2, SKA2, STK35, MAP4K5, SLC71A2, CNNM3, PF4V1, PAK3, SIM1, DHRS7, RBBP8, CARF, ARL6IP6, GKAP1, TET1, GRIN3A, HTRA1, IBTK, SMIM20,
FYRD1, CSF3, CREG1, STK26, ARHGEF38, PLAC8, DSTN, WNT16, MSS51, CARD18, TADA3, GOLGA6D, KRT24, KRAS, SLC25A40, ZNF805, MNDA, SLC38A6, CD59, ADH1C, FIBIN, GCG, KLB, GLRA4, TLR8,
MKX, ASB4, F8A1, PRSS35, HYCC1, HAO1, THAP10, SPA17, PGRMC1, LEAP2, UPB1, ICE1, E2F7, OR2B3, SLU7, ABHD18, C17orf58, FBLIM1, MLF1, NUSAP1, ADH1A, KHDC4, RELL1, OTUD6B, ELOA2,
TBC1D5, C1orf210, CDC45, IRS2, CYP1B1, ALS2, ZNF75A, EDEM3, SDC4, SUV39H2, FGFR1OP2, TAFA4, MSR1, SIGLEC14, SPO11, BUB3, UGT3A1, YBX3, TEX12, KLF8, DMBT1, CCDC198, USP33, OSTM1, GLO1,
WDFY1, TUBB, ZNRF2, SULF1, DCK, RNLS, FAM120A, ASXL2, PLGLB1, ARHGEF6, MTHFS, BBS7, CTSH, MRS2, ZNF776, PI4K2B, ARNT2, MTNAP1, PRKCH, IDO2, LGI4, PLGLB2, MBP, CABS1, ZNF543,
HORMAD2, CNTNAP3, NAALADL2, FBXO32, ABCG1, RNF168, MECOM, IMPA1, CPD, OR13A1, DCTD, SORCS2, CFL2, PHF7, GRHL2, ZCCHC3, ARK2N, PLD5, TPRG1, DPY19L2, ST20-MTHFS, MED6, GALC, GGH, GRAMD1C,
GPATCH11, PM20D1, BCL2, GPR148, IGBP1, ZNF566, RANBP17, ZNF441, MINDY2, SLC71A1, XPO4, CLEC4A, CAB39, PPM1B, RAB27B, KIAA0040, LURAP1L, EIF2AK3, PIGM, ALKBH1, ULK2, CFHR3, IL21, TEP1, RHBDL2,
DIRC1, ATP1B4, BOD1L1, RBM7, ZNHIT6, FOXE1, TUBB1, OGT, HFE, COMMD10, MIA2, FBXO3, SLC35F2, NCAN, R3HDML, EXTL2, MAOB, FGB, KCNG3, SUPT7L, CCDC191, NFYB, OSBPL8, NCBP3, MPPED2,
TNFRSF11A, PDE1A, COL5A2, RAC1, RAD23B, RIMKLA, CRIPTO, DTHD1, CXADR, WDR20, IFI44L, KLHL36, AP5M1, C5AR2, AFG2A, ZNF311, ERLIN2, USP12, INHA, TMEM168, HDAC9, BNC2, PEA15, DUSP6, GBGT1,
NUP50, C9orf40, RTN1, SNRPE, E2F3, METAP1, MS4A3, CRISPLD1, SERTAD4, FCHSD2, ARID2, PLEK2, RABGEF1, DLX3, DSP, NDUFS1, ADAMTS5, CDH5, SERPINB3, CNIH1, SERPINB4, LIPG, SPATA12, RTKN2, AEBP2,
CRYZ, THAP1, ASB2, SELE, G6PC2, LMBR1, MAP3K2, MBTPS2, CMTM3, SPACA1, FSTL5, SAV1, HECTD2, CCDC34, SLC19A2, AADAC, BMP8A, SGCD, REEP3, DIO2, SIGLEC6, RBMXL2, UROD, SMARCE1, PYGL,
SPDL1, BLOC1S5, ALDH1A2, TP53INP1, SP1, HRH4, ASPH, PARP16, ZDHHC11, ARHGAP32, IL15, EIF2AK1, FAM110B, PPM1N, PPP2R3A, SLCO1A2, PATJ, TULP4, CMKLR1, PWWP3B, ZNF554, PXDN, PPP3CA, MTFR1, PRPSAP2,
CEP20, ICA1L, GNE, VPS13A, VAX1, JAM3, AKIRIN2, RNF169, MYO5A, MCL1, ADH1B, SLC2A2, BID, CCNT2, ZNF280C, ISOC1, REV3L, JUN, HACE1, UQCR11, AP1S2, DLEU7, CPED1, TLCD3A, MUCL3,
ZBTB24, PDZK1, SHCBP1, RAB2B, PTGFRN, HLA-C, TAF8, LGI1, BCKDHB, CEP70, DEPTOR, ZNF431, PPM1K, KCNE4, FIGNL2, NUS1, CACUL1, RAB3D, ST7L, DCAF4, FGD4, HLA-B, SUCO, TRIM35, ZFR,
NUP54, BRWD1, DDX6, GCSAML, MICU3, PAPSS1, TUBGCP3, MRE11, APBA1, H2BC12, HMCES, ATP5IF1, MIR646HG, GPLD1, NTRK2, TOR1AIP2, SLC39A9, ABCA8, TRDMT1, GREM1, EOGT, PCSK7, TAP2, SFT2D3, POGLUT1,
PRKAR1A, CHST6, SLK, IP6K2, GCSAM, PRC1, FNDC3A, FAM81A, TMEM170B, FSD1L, BRAF, CAND1, ZMAT5, FAM217B, CFTR, PRR14L, ZNF138, PYHIN1, TFPI, PRKACB, MTO1, AFDN, DAB2, TOMM70, SMUG1,
TMEM218, ATRNL1, DNMT3B, PLEKHB2, GLCE, TMEM65, AMT, CELF1, PAQR8, SCN5A, PPP2R1B, USP9X, RALYL, ENO4, TMPRSS2, ZNF407, HDHD2, DECR1, PLIN4, SKIC8, DNAJC5G, DNAH5, MFAP3, L3MBTL4, CCT7,
VAMP3, PROSER2, CORIN, NECTIN4, SMAP1, KIF4B, ERLEC1, NTM, KCNMA1, NCOA4, MCU, MAEL, SMAD5, NOL4, ANTXR1, CCDC93, NAPG, DEPDC1, UBXN4, FAM227B, SLITRK2, MYLK, RDH11, MIPOL1, PNISR,
FRMD8, TSC1, TGFA, PDLIM4, TSEN2, ZNF549, CNR2, UTP23, KRTAP9-9, ZNF619, RIMS3, SLC49A4, CRLS1, GNB3, CASP8, TMOD3, VPS13B, ADH7, RHOQ, PCDH1, ZNF557, AADAT, IL36G, GALNS, RBBP5,
DLC1, TNFSF13B, SGO1, CCR2, CHD1, NDUFA10, PRH2, RUNX1, CHD5, ITGB3, SPTSSB, ARID5B, ANKDD1A, TFB1M, LMAN1, UHMK1, NEXN, ENAM, TSPAN19, MRAP, MMS22L, ADAM28, CCL8, SP7, TRPA1,
MBTD1, SOAT1, ARFGEF3, IL12B, MCPH1

Link: http://www.targetscan.org/cgi-bin/targetscan/vert_70/targetscan.cgi?mirg=hsa-miR-3653
